neurodevelopmental disorder with or without autism or seizures
Danio rerio, Alliance of Genome Resources disease annotations

An autosomal dominant intellectual developmental disorder characterized by global developmental delay apparent in infancy, impaired intellectual development, and speech delay. Some patients develop seizures, and may show regression after onset of seizures that has material basis in heterozygous mutation in the CUL3 gene on chromosome 2q36.

Identifier: DOID:0061147
Synonyms: NEDAUS
Parent terms: is a autosomal dominant intellectual developmental disorder; is a syndrome
Evidence codes: IEA electronic annotation

Associated genes (2):
- cul3a (cullin 3a): implicated via orthology, IEA based on CUL3 (Hsa)
- cul3b (cullin 3b): implicated via orthology, IEA based on CUL3 (Hsa)
